POU2F2 (POU class 2 homeobox 2)
Homo sapiens, ChEA3 tissue library, brain

Content: genes co-expressed with the factor in samples of this tissue

Co-expressed genes (300):
ELAVL3, TFAP2B, TLX3, RP3-369A17.6, TUBB2B, UNCX, DCC, THSD7A, LZTS1, CSNK1E, GDAP1L1, PHF21B, MAP6, GPC2, H3-3A, RBFOX2, REM2, IER5L, INSM1, CELF3, AP000687.1, EBF1, SBK1, RP11-134C1.1, PLXNA3,
GREM2, CD24, TAGLN3, STMN4, PPP1R1A, RAET1L, NFYAP1, ADGRG1, TLCD3B, LBH, LMX1B, FIMP1, INA, CD46P1, ACTG1, STMN2, CCNB1IP1P3, POU4F2, GAP43, FNDC5, DDAH2, TMSB10, SMPD3, RTN4RL2, ATCAY,
AFAP1, KIF21B, SSBP3, EIF4A2P1, NR2F1, MMP24OS, SMARCA4, NSG1, KCNH2, NKAIN1, DPYSL5, EBF3, CITED2, ZNHIT1, MAGED4, RP11-603B24.2, DPYSL4, KDM6B, JPT1, RP11-546B8.6, MYT1, TMEM163, EPB41, EIF1, RP11-552E4.2,
L1CAM, CCNI, RPL7AP23, MIDN, TMEM121B, NCAM1, PLXNA1, TUBA1A, SCRT2, KLHL35, RHOU, PPP1R18, NEFM, GPR173, CYTH2, MLLT11, BASP1, NR2F2, GLRX, ROBO3, NOL4L, ZMIZ1, FRMD4A, NOVA2, MATCAP1,
SLC25A29, ADPRHL1, MEX3A, CRMP1, ARHGAP33, SRRM4, DNAJB5, PCBP4, CFL1, SHC2, ELAVL4, ZFTA, NUMBL, CRYGC, TUBB3, BICDL1, ZSWIM4, SYTL3, PLPPR3, CDKN1C, NREP, GRIN2D, SH2D3C, RNF44, HSPE1P22,
OSBPL9P1, SRD5A1P1, FBLL1, CHST12, STAG3, DPYSL3, RBP1, MN1, TRIM64C, RP11-512G4.1, OR5M11, TMEM169, AP1S2, CMIP, PCGF3, PBX1, GRM2, RP11-182J1.14, SEMA6C, NF1P11, CBFA2T2, BBC3, RTN2, MPV17L2, ESRRB,
TFAP2A, ZNF609, JUND, C11orf96, METTL21A, POU4F1, RPL21P12, ACTRT1, RMC1, CABP7, RP11-215G15.4, DLGAP4, TUBA4B, LLNLF-187D8.1, CACFD1, MMP15, ARSD, RP3-403A15.5, CRACD, GSE1, UROC1, NFASC, EVL, NHLH1, ARK2C,
PTMS, DOT1L, NEFMP1, CHD3, DUSP8, RCOR2, ST8SIA2, APC2, EBAG9P1, RP11-500M8.6, PCDHGB6, LHX1, TUBAP2, DEGS2, CT83, ARVCF, NATD1, CARMIL3, PCBP2, MAB21L2, CHRNA4, MARCKSL1, HOXA5, RGMB, GSTA1,
MACO1, LRCH2, MEX3B, PPP1R15A, AUTS2, EEF2, NLN, ACTL6B, RP3-510O8.3, IGLON5, C1QL4, FAM229A, RPL12P5, MICAL1, BAHCC1, POU3F1, CHD4, IRF2BPL, CACNA1H, HES6, MAGED4B, LMBR1L, RPL35AP21, RP11-267M23.6, PEG10,
CELSR3, RP11-382A20.3, KLF7, GMIP, MAX, ZFHX2, KDM5B, AC073657.1, IFT27, PRRC2B, AKIRIN2, DISP3, GPSM1, RP11-402G3.6, CDKN2D, GABARAP, VANGL2, FBRSL1, MEIS3, LHX9, NLGN2, HEMK1, RP11-467M13.3, CUX2, DUSP4,
TACC2, GOLGA6L1, FARSBP1, VAV2, MARK4, SRGAP1, DRAXIN, AC007387.2, ATP6V1G1, TSHZ2, MSI1, VASH2, CACNG4, CBFA2T3, VAT1, TTYH3, RPRM, RP11-159K7.1, LIMD2, C19orf81, ANO8, BEX1, GPR62, IER2, TRIM63,
RP11-457K10.2, BACH2, CXXC5, ATAT1, DYNC1I2, IRX6, CNTN2, TMEM200B, C18orf32, RALGDS, STARD3NL, OR5BD1P, AF001550.9, VPS72, OR51C1, ZNRF1, STKLD1, TMEFF1, BCOR, LEP, LA16C-60G3.8, ZNF618, SPRED3, CHRNA3, TUBB
